microRNA set: GO0002318 myeloid progenitor cell differentiation
Species: Mus musculus
Database: miEAA, miRWalk GO mature

microRNAs (13):
- mmu-miR-9-5p
- mmu-miR-494-3p
- mmu-miR-18a-5p
- mmu-miR-27b-3p
- mmu-miR-27a-3p
- mmu-miR-149-5p
- mmu-miR-199a-3p
- mmu-miR-181a-5p
- mmu-miR-126a-5p
- mmu-miR-126a-3p
- mmu-miR-221-3p
- mmu-miR-30c-5p
- mmu-miR-222-3p
